# volume-sensitive chloride channel activity

Organism: Rattus norvegicus
Source: Gene Ontology annotations
Aspect: molecular function
Evidence codes: IBA biological aspect of ancestor; IMP mutant phenotype; ISO sequence orthology; ISS sequence or structural similarity

Enables the transmembrane transfer of a chloride ion by a volume-sensitive channel. A volume-sensitive channel is a channel that responds to changes in the volume of a cell.

Genes annotated directly (5):
- Clcn3 (Cl-/H+ antiporter 3): enables, ISO
- Clcn2 (chloride voltage-gated channel 2): enables, IMP PMID:1334533
- Ttyh2 (tweety family member 2): enables, IBA; ISO
- Ttyh1 (tweety family member 1): enables, ISS; IBA; ISO
- Ttyh3 (tweety family member 3): enables, IBA; ISO

Identifier: GO:0072320
Parent terms: is a volume-sensitive anion channel activity; is a chloride channel activity
